Organism: Mycobacterium tuberculosis H37Rv
Source: iModulonDB, dataset modulome
Method: independent component analysis of an RNA expression compendium
Expression variance explained: 1.29%

Member genes:
- Rv0298: antitoxin [Function unknown]
- vapB4 (Rv0596c): antitoxin VapB4 [Cell cycle control, cell division, chromosome partitioning]
- vapB27 (Rv0599c): antitoxin VapB27 [Transcription]
- vapB28 (Rv0608): antitoxin VapB28 [Function unknown]
- vapB29 (Rv0616A): antitoxin VapB29
- vapB30 (Rv0623): antitoxin VapB30 [Transcription]
- kmtR (Rv0827c): HTH-type transcriptional regulator KmtR [Transcription]
- vapB9 (Rv0959A): antitoxin VapB9
- Rv1593c: hypothetical protein [Nucleotide transport and metabolism]
- vapB12 (Rv1721c): antitoxin VapB12
- vapB13 (Rv1839c): antitoxin VapB13
- parD1 (Rv1960c): antitoxin ParD1 [Transcription]
- vapB36 (Rv1982A): antitoxin VapB36 [Function unknown]
- vapB15 (Rv2009): antitoxin VapB15 [Transcription]
- mazE7 (Rv2063): antitoxin MazE7
- vapB37 (Rv2104c): antitoxin VapB37
- vapB17 (Rv2526): antitoxin VapB17 [Function unknown]
- vapB20 (Rv2550c): antitoxin VapB20
- vapB40 (Rv2595): antitoxin VapB40 [Transcription]
- vapB41 (Rv2601A): antitoxin VapB41
- vapB22 (Rv2830c): antitoxin VapB22 [Cell cycle control, cell division, chromosome partitioning]
- Rv3173c: TetR/Acr family transcriptional regulator [Transcription]
- Rv3181c: antitoxin VapB45 [Cell cycle control, cell division, chromosome partitioning]
- vapB47 (Rv3407): antitoxin VapB47 [Cell cycle control, cell division, chromosome partitioning]
- vapB48 (Rv3697A): antitoxin VapB48
- bfrB (Rv3841): bacterioferritin BfrB [Inorganic ion transport and metabolism]

iModulon: Positive Regulation of Growth iModulon
Function: iModulon enriched with the Positive Regulation of Growth Gene Ontology term
Category: Growth
Overlap with the known regulon: precision 37%, recall 33%
